Gene list: leukemia cell
Species: Homo sapiens
Database: Harmonizome dataset TISSUES Text-mining Tissue Protein Expression Evidence Scores
Description: A cancer cell of the white blood cells. Leukaemias are grouped by how quickly the disease develops (acute or chronic) as well as by the type of blood cell that is affected. (BRENDA Tissue and Enzyme Source Ontology, BTO_0001271)
Set type: tissue
Association: protein-tissue associations from automated text-mining of biomedical literature
Measurement: association by text-mining

Genes (1644):
CASP3, TNF, ANXA5, CD34, BAX, TP53, CASP8, JUN, CSF2, BCL2L1, AKT1, PARP1, ABL1, ITGAM, IL2, IL1B, PTGS2, HBG2, CD33, CASP9, FLT3, NFKBIA, ABCB1, DHFR, CD38,
TLR4, TNFSF10, TFRC, RARA, IL3, TOP1, BCR, IL6, CD19, CD4, IFNA1, XIAP, TYMS, BCL2, NOS2, SRC, ICAM1, FASLG, DCK, EVPL, HDAC9, MYC, CD5, MAPK8, JAK2,
CDKN1A, TLR2, TF, STAT3, STAT1, MMP9, BIRC5, SYK, DECR1, LYN, MYB, LCK, FN1, CRKL, CARD17P, FOS, MTOR, FADD, NFE2, FPGS, CDK2, CCND1, CD7, MPO, CD40,
HRAS, FUT4, NFATC1, BCL2L11, HMOX1, VCAM1, CAT, TGFB1, HSPA4, PML, ACP3, CDA, IGH, NCAM1, H3-7, H3-3B, H3-3A, CSF1R, CCL2, REL, FER, HSP90AA1, CXCL12, EPOR, SELE,
ITGA4, ALOX5, CDK4, CXCL8, IL4, SCARB1, CD86, NFAT5, DIABLO, CD40LG, THPO, MYD88, CTSK, CD80, MAPK14, PTPN11, SOD2, MX2, ABCA1, ITGAL, WT1, DNTT, ATM, NPM1, MAPK3,
CCNB1, CDK1, AIFM1, IL2RA, CD44, SCARB2, CD59, CBL, RELA, ITGA2B, CD36, SPTB, IL1A, HMGB1, CREB1, CEBPE, HBZ, CCL3, RUNX1, ODC1, CD22, MDM2, ABCC3, MPL, HCK,
VDR, F3, H2AX, BTK, PTPA, TRAF6, IRF1, EGR1, CCND3, PLCG1, NOTCH1, ALB, CDKN2A, PRKDC, TAL1, SELPLG, GATA2, ITGB3, IGHV5-51, B3GAT1, CDKN1B, EPO, VAV1, PPARG, RARS1,
CSF3R, GRB2, ITGA5, FTL, TNFRSF1A, DNAH8, CD58, ABCG2, CASP2, PTPRD, PRF1, FCGR1A, HLA-A, PTPN12, FTH1, PTEN, ASRGL1, CDK6, TNFSF11, BIRC3, KLRK1, FYN, TLR9, DNMT1, CHEK1,
MMP2, RB1, GSTA4, CALM1, SPN, CALM3, GSTA1, CALM2, TOP3A, SELP, F2, ADA, GSTA2, RAC1, DNMT3B, TXN, CD69, CD9, GSTA3, IL10, ZHX2, ABCC1, PTPN3, NR3C1, HBE1,
RAC3, JUND, HLA-B, KRAS, TERT, ELANE, ATR, KLF1, IRAK1, JAK1, PLA2G1B, ETS1, TAT, SELL, CD247, HDAC1, CCR5, LY96, DACH1, ASNS, RPS6KB1, ACTG1, GZMB, TOP2B, FES,
CASP6, BIRC2, PCNA, CCND2, APAF1, ACTB, HOXD9, SPI1, SLC29A1, LYZ, PNP, H4C13, H4C16, HOXA9, IGHV3-30, NRAS, CXCR4, ABCG1, TCL1A, H4C3, H4C2, H4C1, H4C6, H4C5, H4C4,
H4C12, H4C11, H4C9, H4C8, H4C15, H4C14, GADD45A, MEIS1, CD83, IMPDH1, FGR, CSF2RA, VEGFA, ZBTB16, C5AR1, CHL1, RBL2, INS, PRTN3, LAMP1, FPR1, RAC2, NUCLEOLIN, EGFR, CD52,
TLR3, EIF4EBP1, FOLR2, FPR2, TCF3, LTF, IL5, GPX1, HLA-C, CCR2, FCER2, HBB, HMBS, MOB2, CDC25C, ITGA2, GAPDH, GLB1, CASP7, TNFSF13B, TLR6, SEBOX, GPX4, UGCG, ALPP,
CXCL10, ALPG, ALPL, FCGR2A, APOE, CTSB, TREX2, MLLT1, SP1, KITLG, GPX5, B2M, LGALS4, MVP, ESR1, TIMP1, CD37, FCER1A, IGF1, BECN1, XRCC6, IMPDH2, PLG, IFNB1, INPP5D,
HPRT1, LTA, STAT5A, DCSTAMP, RUNX1T1, LGALS7, HSF1, DGUOK, ETS2, NPRL3, TSPO, CADM1, TLR7, CASP10, EIF2AK3, PF4, IFNG, LPO, MAF, THY1, CD55, RNASEH2A, LCP2, ETV6, TNFSF9,
CCL4, KAT5, GATA1, NFKBIB, CD63, TNFRSF11B, CD79B, CTRL, JAK3, CD81, ARHGEF1, TNFRSF10B, TLR1, MNDA, FECH, CDC42, DAXX, FLT1, CSF1, PRAME, CTSG, NLRP3, STMN1, ERVW-1, CSN1S1,
YY1, TRAC, CD2, LGALS3, ANXA1, NOMO1, HLA-G, FOLR1, PLD2, SATB1, ALAS2, PPIA, RELB, PLAU, DDIT3, PRDX5, CR1, CES1, LGALS1, GART, AHCY, CDK9, TMEM132D, GSTP1, MCL1,
GNA15, TNFRSF1B, ITGB2, PDCD5, GNA11, HTRA2, PI3, GYPE, MOB1A, HIF1A, CCR1, SOCS3, HBA1, STAT6, IKBKB, NFE2L2, PTGS1, IL18, NT5E, ICAM3, HBA2, HSPD1, MTAP, GUSB, CD47,
P2RX7, CD79A, CALR, CDC25A, S100A9, H2AC20, H2AC18, H2AC19, SMPD2, DOT1L, MGAM, ADK, EIF2S1, MAP3K20, RHAG, C19orf48P, MAPKAPK2, CDKN2B, P2RY2, ULBP1, ANXA2, CALCR, LPA, IL7, LDB3,
KLRC1, DCTD, FGFR1OP2, CD276, IDO1, CD24, MEFV, MECOM, BSG, AURKB, IGF1R, MIR146A, STK38, IRF3, PBX1, LYL1, PDGFB, ADCY2, HLA-E, CD14, ATG5, CFLAR, RIPK1, CD68, CCR7,
SLC11A1, GADD45B, GAB2, ZSCAN1, MZF1, PIM2, AKR1B1, HSPA8, CCL13, OLR1, POU2F1, RNASE1, CLLU1, TYK2, BRD4, PXN, CDH1, RAP1A, MAP2K1, KLF10, KMT2A, SKP2, ULBP2, IRF2, CD53,
STAT5B, ATIC, CCL5, ANPEP, KLRD1, ARF1, SIRT1, WEE1, CXCR1, OAT, PLA2G4A, PPAT, EIF4E, PPARA, FGF2, H2BC7, H2BC4, EDRF1, NPTN, H2BC26, H2BC18, H2BC9, H2BC5, SPTA1, H2BC1,
RBL1, MNX1, EEF1A1, LAT, NCR1, FUT7, APOA1, PITPNA, PLEK, ERBB2, THBD, MCRIP2, PRIM1, MAP2K4, RAP2B, ADAM17, LMO2, TOM1, SDC1, HSP90AB1, LMNB1, HDAC6, NUP214, CXCR2, ARF3,
IL2RG, STYK1, CCL15, SOCS1, SLC29A2, HDAC2, SPG7, EZH2, MAPK1, CILK1, ARHGDIB, CCL22, MIR17, CREBBP, HNRNPL, BAD, MAPK9, ASB2, RHD, IL1RN, MBTPS1, CDK7, S100A8, ENDOG, STAT2,
SAR1A, FEN1, INSR, ROR1, CYTH1, DNMT3A, SPHK1, LOX, GSN, RPSA, CTSS, MCOLN1, CEACAM8, KLF4, PTS, SRGN, GSR, PSMB5, JUNB, F2R, PCLAF, DLL1, PRKN, IL15, CRK,
KEAP1, PPP1CA, TYRO3, LDLR, MICA, GFI1B, LTC4S, GYPA, LMNB2, IFNA2, CSF3, ABCB4, PDE4A, PLK1, PPP1CC, MMP1, SMPD1, TUBA1A, HNRNPDL, CASP4, FGFR1, DNM2, RAB1B, HAMP, PTPN6,
NUP98, CEBPB, PMAIP1, VIM, CAST, PPP2CA, GC, PROM1, GGH, MAFB, PADI4, PTGDS, NANOG, TIMP2, AXL, CD226, MAP2K3, RAPGEF1, ORAI1, PTK2B, CAV1, IL32, MRC1, CENPV, TNS1,
ATP9B, IL4I1, IGKV1-39, MX1, TYMP, NQO1, CIITA, ITGB1, RET, FBXW7, AMD1, CTSA, GATA3, LEF1, HDAC11, TENT4A, SLC22A1, CCL3L1, PPP2CB, MYBL2, NUMA1, ARHGDIA, HNRNPC, JAG1, LAT2,
ZNF266, PSMC6, CTSD, P4HB, EPX, KCNH2, CXCL9, MIR21, IL6R, CD46, BID, RHCE, RCC1, VWF, TESC, PHB1, EIF3A, PREB, NME3, SLC2A1, HSF2, CYBB, PLA2G10, BANF1, NME4,
H2AC8, H2AC4, BCL3, MLXIPL, CD177, SPP1, LMO1, RBPJ, PTPRC, CRLF3, EP300, NME2, MIF, PLA2G2A, MSN, GZMA, FOSL1, PTHLH, CD209, SLC19A1, BNIP3, GNLY, BGLAP, GFI1, MUC1,
XPO1, HDC, ID1, HDAC8, NOD2, DHODH, HOXB6, TK1, SRI, STIM1, GTF2B, IRAK4, AFF1, NLRP4, BLZF1, SARS1, CISH, IL13, TEP1, KDM1A, CA2, GP1BA, IGKV3-20, NOS3, AK6,
TERF1, POLDIP3, PRM3, H1-0, FBXO17, PPP1CB, TBXAS1, RAD51, PPP3CA, CR2, PPP6C, AICDA, TCN2, IFNGR1, PDCD4, BCL11B, PLCG2, BMF, NFKB1, ANK1, DOK2, KIR2DL1, CTCF, TRIM24, SUZ12,
NCOR1, LIG4, PPP3CB, PAK2, AIM2, NGF, POLI, PPP5C, TRAF3, LIG1, PTPN2, E2F4, PBX2, PPP3CC, CNR1, CCN3, CCL17, RNASE2, CCL24, MAP4K5, FCGR2B, NOTCH4, HOXB8, PTPN1, LTB4R,
BCL6, CDKN2D, BBC3, SGMS1, APRT, CSK, ITPR1, IL5RA, VEGFC, PPEF1, CANX, SIRPA, CD1A, ITK, FPR3, H2AC14, H2AC7, LPL, H2AC12, GP9, HECA, NR1H3, H2AJ, WAS, BCL2A1,
KDR, IFI16, CD3G, HOXB7, MACROH2A2, HMGB2, BCKDHA, CDC25B, PPP1R15A, H2AC17, MLLT3, H2AB1, PIK3CD, H2AZ2, H2AB2, H2AC11, TYR, TNFRSF10A, SLC39A2, CHMP5, CD27, RASGRP1, GLO1, GSK3B, CCNA1,
MTSS1, PIK3C3, CEBPD, ULBP3, ITGAX, EEA1, NUDT3, TGFB2, NEU3, SRSF1, ARHGAP1, CD82, ABCC4, ERCC1, TGM2, TLR5, DNA2, CEACAM1, ACOT1, CD70, MMP10, ATF3, IRAK2, CSNK2A1, RASA3,
AGER, CX3CR1, RASA1, PIK3CA, MRPS7, PITPNB, SUV39H1, MIR222, IGHV4-39, LAMP2, MAP4, MACROH2A1, PTAFR, ATG7, MFGE8, SIRT2, ISG20, IRF8, DAPK1, HEMGN, TRADD, MET, CD151, ATF6, HBD,
SREK1, FARP1, EIF1AD, AKT2, FCMR, PAX5, IRAK3, HLA-DRB1, PTGER4, MACROD1, AZU1, PPP2R5C, ANXA8, RIGI, ELAVL1, HOXA10, IL4R, TRIB2, ITPR3, DPP4, NLE1, SIGLEC10, TG, TYROBP, TIRAP,
IFIT1, EZR, PSMA7, CTLA4, TXNIP, CYP24A1, FKBP1A, XBP1, RAB1A, IL11, HDAC3, ENO1, DDX41, PLAT, E2F3, FCER1G, AURKA, CYP1B1, FAU, DLEU1, CCL19, VCL, LRPAP1, ATL2, MAPT,
PLIN2, OSGEP, MMP3, RPS6KA5, BUB1B, PPP4C, OCSTAMP, BCL2L12, EEF1A1P6, PLSCR1, AGO2, ATP2A3, SIN3A, HNF4A, IGHV3-21, MAP3K7, MIR210, SIGLEC14, HADHA, G6PD, AHI1, RNASE3, RAG2, FMOD, UHRF1,
EPB41, CD96, CTPS2, TFCP2, RXRA, E2F1, HSPA9, IKZF1, NOTCH2NLA, TMEM11, PIM1, MAML1, P2RY6, MAP3K5, SOX2, NOTCH2, HPX, IFNAR2, SLC4A1, NCF2, TPCN1, DNAJA1, HBQ1, TP53INP1, COPG1,
PIGA, GSS, SP100, H1-2, CXCR5, VENTX, PIK3CB, CCNE1, ZNF16, CD1D, CD6, SERPINE1, AIRE, DYRK1A, FGF1, MGMT, NFKB2, SMAD4, C1GALT1C1, RPS6, CAMK2B, CXCL1, PTH, DFFB, SOCS2,
CRP, BAG1, CLEC4M, WNT5A, CCL4L1, ICAM2, TLK1, MIR221, FKBP4, ITGA6, IGHV4-34, CXCL6, MAP2, MAP4K1, MMD, P2RY11, PPAN-P2RY11, HOXB4, USF1, MXI1, IGF2, IRF4, FOXP3, MIR223, CXCL2,
IFNA21, CBFA2T3, PPIG, HADHB, ELL, ARAF, NSG2, IL18BP, CD8B, LEP, ZAP70, NAMPT, CD74, ZNF43, SDC2, MYEOV, IRF6, MYH11, SERPINB2, CX3CL1, STN1, RHO, TNFAIP3, GCLM, CARS1,
LGALS9, CCNT1, IFNA17, SQSTM1, NFATC2, KIR2DL2, IRS1, ESAM, ABCA3, TP53I3, NOTCH3, HNRNPA1, MBP, CD72, PIDD1, ALK, MERTK, TRAF1, YBX1, PLAUR, PYCARD, ACHE, PBK, ERN1, VIP,
RPS3A, FIP1L1, EIF2AK1, MMP11, BCL2L10, SERPINA4, CCNA2, DTYMK, SOAT1, TGFA, ZMYM2, APOB, MITF, C1QBP, RPA2, RAB21, IMMT, PCDHGA12, OR10A4, BST1, KIT, ALAS1, CCL20, LIFR, CCL4L2,
IER2, ART4, PAK1, MGAT5, CAMP, TBX21, PTBP3, TREM1, RNH1, SRSF2, ITGB7, MSH2, SFRP5, MAFK, AHR, HSP90B1, ESR2, CAPN2, PRDX1, HMGCR, CRYZ, MLH1, GASK1B, CD300LF, PDE4B,
PRKD3, PAOX, PLK4, TLR8, TRAF4, XPA, MKI67, CNTN2, DAB2, TPMT, CCL25, PCBP2, KIR3DL1, CD28, TNFRSF11A, CTPS1, IFIT2, HPR, S100B, PTPN9, CYP26A1, FGFR2, CD48, MARK2, OGG1,
SAMHD1, ACE, TLX1, BCAM, FKBP5, PDCL, LIF, TGM1, CD3D, ACP5, POU2F2, HSPA5, CHKA, MAT2A, PRAM1, MME, MMUT, JAG2, KLF3, AKR1C3, MOB4, CYBA, RBMS1, PDE7B, RGS1,
VIL1, TXNRD1, TRPC1, NT5C2, DNASE1, DYNLRB1, KDM3B, POR, CPOX, NOD1, IGHV3-9, GSTM2, USF2, PARG, C3AR1, SST, MMP13, PTGES, CCNE2, HNRNPD, ATRAID, MCM2, CYB5A, FOSB, ACKR1,
NOX1, FUT1, IRF9, UCK2, HLCS, CCR3, IL21, CTSC, BAALC, SLC25A39, RPS6KA1, PPBP, SMAD2, RPTOR, DDX19B, COIL, EIF4G1, SLC28A2, CCL8, HNRNPK, PDXK, GCLC, PTGIR, CLEC12A, STK4,
WNT16, SAT1, PSMB10, NCR2, ENO2, ABCB7, BMI1, GLIS2, ISG15, NGFR, ERMAP, CYP1A1, CCDC12, RETREG1, STING1, CXCL5, POMC, KSR1, RACK1, USP18, ABCB6, F8, SEC62, IL9, IBA57,
BAK1, GNAQ, KLRC2, PRDX6, HSPA1A, NLRC5, DAZAP2, EDNRB, CCT4, PGR, CXCR3, PDE7A, ZC3H12D, PTCH1, INPPL1, CDH2, PDGFRA, ZFPM1, BRCA1, PRSS8, PLIN3, FAF1, POLR1H, FAM53C, TFR2,
CNTN5, TNFSF8, MCM7, GMPR2, CHERP, TGFBR2, CTSL, IFNGR2, BLNK, DGKA, ATF4, LITAF, TSG101, ENGASE, FAS, TTC5, OCA2, NPY, CCL7, TNFRSF6B, FURIN, DOK1, OSCAR, PSMD1, CDK5,
LILRB2, NUP88, AASDHPPT, CAMK2G, TFAP2A, ALOX12, DEK, RPS19, IL18RAP, CLCA4, ARFIP1, CHUK, APP, SMAD3, EXOC4, PRP4K, DDIT4, CXCL16, NFYA, BUB1, RDX, KAT2B, PCBP1, MCM6, TCIRG1,
HP, MICB, CUL2, MMP8, CDC20, RNASEL, PGF, AR, PRKAR2B, IL12B, ERBB3, CMTM8, TAC1, RAPGEF3, PDGFRB, TMPO, NOC4L, PTPRO, MARS1, CYP27B1, OSM, SMO, ID4, DAPK2, ADORA3,
RAG1, CFH, CASP5, HRH2, TAL2, AKAP8, GLS2, SCGB1D1, COTL1, PROS1, MMP14, SNORD84, BORCS5, LOH12CR2, FAM30A, RGMA, WRN, ATF2, NF1, SERPINB1, GLS, DHPS, PLK2, LBR, UVRAG,
ILF3, B4GALNT1, SLPI, LBP, PKN1, FOXM1, AUP1, MOB1B, SMS, SFRP1, SINHCAF, SIGLEC9, OGT, KLRB1, NPS, NFIC, CXCL13, FOXO1, SHMT1, RFC3, BACH2, YES1, MTX3, HK1, ERCC2,
MGAT3, CUX1, PTPN13, IL24, SLC5A5, IGHV1-69, CLCA2, RBM15, SCN4A, KDM6B, BCL11A, DPT, FUT3, DLEU2L, NSUN5P2, TSC22D3, CDC37, COPS5, IGFBP3, PLA2G7, BAG3, SEMG1, HSPA1B, ROCK1, FASTK,
MALL, SH2B3, OPN4, KHDRBS1, CCNG2, NOX3, CMA1, FZD7, GPLD1, HMGA1, RAD50, TPT1, RIPK2, ST8SIA2, SH3GL1, IL33R, RPS27A, GAS6, UBA7, HOXA6, NCCRP1, CXCL3, CCR6, RAP1B, FCGR3A,
POT1, TCF12, MYCBP, HPGDS, FKBP2, HMMR, BIRC7, MTDH, DNAJB1, SRRM1, CRABP2, RBSN, TADA3, PLCB1, IGKV2-30, DTWD2, CDKN1C, WT1-AS, APEH, IDH2, RAB2A, TNFRSF14, TBK1, CEACAM3, PLD1,
THBS1, PI4K2B, POLD2, GOT2, DPP8, FOXP2, FARSB, CALCOCO2, KNG1, AKAP12, AFP, HNRNPU, MYCL, PDE4D, LYAR, DOCK5, HSH2D, GABARAP, STX1A, ARG1, LMAN1, WNT3A, ACO1, MARCKSL1, NAA50,
TNFRSF10C, PTK7, ZNF207, GALNT1, PNPT1, CIP2A, STK38L, PRDX2, PANX1, MARK3, BBOX1, GLIPR1, ST8SIA6, NR0B2, C1R, ABL2, SLC40A1, BMP2, SDHAF2, MSR1, CALCA, NFIX, CTSZ, CD200, PTPN22,
ING1, SALL4, NFIL3, RUNX2, TMEM14C, DUOX2, GFAP, EIF5A, CHORDC1, GLUL, MS4A1, TMED5, TMEM123, DUOX1, RO60, CCKBR, AKAP17A, DES, SRM, SLC6A7, MADCAM1, MAP3K8, FUS, LIG3, ARFIP2,
PHF8, ADAM28, TRIM16, SRF, TBXA2R, ETV4, PRDM16, GET1, THEMIS2, PMP2, CYP2B6, SMARCA4, ANKHD1, NAT14, SLC11A2, RRM1, FASN, PRIMA1, FARS2, NINJ1, NUDC, IREB2, PLEKHB1, POLR2F, MTR,
TRPV2, SSBP2, GADD45G, IL3RA, PRKD2, FUT5, SMARCA2, UPF1, BIRC6, CERK, CA1, PLCB2, ROCK1P1, CDKN2C, RGS2, F7, ARHGAP25, GLRX, HRG
